positive regulation of blood circulation
Homo sapiens, Harmonizome dataset GO Biological Process Annotations 2023

Any process that activates or increases the frequency, rate or extent of blood circulation. (Gene Ontology, GO_1903524)

Link: http://amigo.geneontology.org/amigo/term/GO_1903524
Set type: biological process
Association: gene-biological process associations from curated gene annotations
Measurement: association by literature curation

Genes (7):
- TGFB2 (transforming growth factor beta 2)
- GSK3A (glycogen synthase kinase 3 alpha)
- ATP1A2 (ATPase Na+/K+ transporting subunit alpha 2)
- APLN (apelin)
- APELA (apelin receptor early endogenous ligand)
- NKX2-5 (NK2 homeobox 5)
- HRC (histidine rich calcium binding protein)
